Organism: Caenorhabditis elegans
Source: WormEnrichr library GO Biological Process AutoRIF
Set type: genes linked to the term through PubMed papers that mention both

Genes (10):
ddb-1, cul-4, lig-4, smo-1, cdt-1, polk-1, gei-17, cdt-2, polh-1, hsp-12.6

Gene list: protein modification by small protein removal (GO:0070646)
